Organism: Homo sapiens
Source: DisGeNET, all sources
Class: Disease or Syndrome

Score 0.1 to 0.3 (24):
ACTB AFP APOE APP RUNX1 CBS DSCAM RCAN1 DYRK1A ERG ETS2 GATA1 MTHFR MTR MTRR PAPPA RFC1 S100B SIM2 SLC19A1 SOD1 TP53 CRLF2 LOC102724560

Score below 0.1, mostly text-mined (644):
MIR155, JAK2, PSEN1, BDNF, S100A1, TNF, TTC3, POTEF, HTC2, IL1B, MAPT, CCL4, SOAT1, CCL4L2, BACE1, CCL4L1, CGA, CGB3, COL6A1, DCR, IL6, RET, BACE2, CRELD1, CGB5,
CGB8, AIRE, CASP3, DNMT3B, HMGN1, IFNG, IL1A, KCNJ6, NEFL, SERPINA1, SYNJ1, DOP1B, OLIG2, MCIDAS, AKT1, ALB, BCHE, BCL2, BHMT, CAT, CBR1, CDKN2A, COL6A2, CSF2, ENO2,
ETV6, EZH2, FABP7, GAPDH, HLCS, IL10, LAMC2, LEP, MECP2, MTHFD1, NFATC1, NGF, NOS3, PCNT, PCP4, POLB, PRNP, PTCH1, RAB5A, REST, SET, SH3BGR, SLC25A1, SOD2, UBB,
GET1, XPNPEP1, PABPC4, SUCLA2, SQSTM1, PIGP, COL18A1, SNX27, HT, MIR802, MIR1246, ABL1, BACH1, CCND1, OPN1SW, BCR, CALB2, CD6, CD19, CD59, CD63, CDA, COMT, CSE1L, CSTB,
CTNNB1, CTNND1, DBN1, DCK, DHFR, DLX4, MTOR, GART, GFAP, GJB2, HMGB1, HMOX1, IFIT3, IFNA1, IFNA13, IGFBP7, IL1RN, IL2, IL10RB, ITGA2B, ITGAM, ITGB2, JAK3, MX1, NCAM2,
NFIA, NFIB, NFIC, NFIX, OXA1L, PFKL, PGF, PIK3CD, PKNOX1, RELN, PTGS2, RENBP, CCL2, ITSN1, SORL1, SYP, TCN2, PRDX2, TGFB1, TNFRSF1A, TP73, TPO, TSHR, TTN, TWIST1,
TYMS, U2AF1, VEGFA, XRCC1, ARHGEF5, CHAF1B, TNFRSF10C, NAE1, ADIPOQ, BCAR1, ABCG1, TRIB1, DSCR4, IKZF1, USP16, STIP1, DICER1, TARDBP, USP25, DNMT3L, NOP53, FAM3B, TREM2, CHDH, SLC12A5,
MYL7, ESCO1, PLAC4, P2RY8, MIR99A, TMX2-CTNND1, H3P7, A1BG, A2M, SERPINA3, ACO1, ACVR1, ADAR, PARP1, PARP4, ADRA1A, ADRA2B, ADRB2, AGA, AMPH, ANK1, APOA1, APOA2, APOC2, AQP4,
ARNT, ARSA, STS, ARSD, ASPA, SERPINC1, AZGP1, BAX, BCL2L1, BCL6, BDKRB1, BGN, BLVRA, BMI1, BRS3, BST2, BTG1, C9, CFAP410, CASP1, CD247, CD14, CD34, CD38, CDK1,
CDKN1A, CDKN1B, CEBPE, CECR, CENPB, CHAT, CLU, CCR5, CNR1, COL4A3, COL7A1, COX8A, CP, CPE, CPOX, CPS1, CPT1B, CR2, CRMP1, CRP, CST3, NKX2-5, CYP2B6, CYP17A1, CYP19A1,
DBH, DBP, DGCR, DMD, DNASE1, DNMT1, DNMT3A, DPYSL2, DRD4, ATN1, DSG1, E2F1, EDNRA, EDNRB, EEF1A1, EEF1A2, EGFR, EGR2, EGR3, EIF2B1, ELANE, ELK1, ENG, EPAS1, ERBB2,
ERCC2, ERCC3, ESR1, ESR2, FABP3, FABP5, FANCB, FCGR3A, FCGR3B, FEB1, FGFR3, FLNA, FLT1, FLT3, FMR1, FN1, FYN, GABPA, GAD1, GAP43, GATA4, GJA1, GPI, GPR42, GPT,
GPX1, GPX3, GRIK1, GSN, GTF2H1, GYPA, GYPB, GYPE, HAS2, CFH, HLA-A, HLA-B, HLA-DQA1, HNMT, HNRNPA2B1, HP, PRMT2, HSPA4, HSPD1, ICAM1, IDE, IFNAR1, IFNAR2, IGH, IL2RA,
IL4, IL7, CXCL8, IL15, IL16, IL17A, IDO1, INHA, INPP5D, IRF1, ISG20, ISL1, ITGAL, KCNA3, KCNE1, KISS1, KIT, LBP, LBR, LHCGR, LRP2, LTA4H, MARK1, MBP, CD46,
MDM2, MDM4, KMT2A, MME, MMP9, MOS, MPL, MPO, MRC1, MT2A, MT-ATP6, MT-ND3, MTNR1B, RNR2, MYD88, MYO9B, NACA, NAIP, NCAM1, NDUFA2, NDUFV3, NEFH, NFATC2, NFE2L2, NFKB1,
NHS, NOS2, NPM1, NT5E, NTRK1, NR4A2, OCA2, PRDX1, PAH, PAK3, PAX5, PCYT1A, PDE4B, PDE4C, PDE9A, PDGFB, PDYN, PGD, ABCB1, PIP4K2A, PLG, PLEK, PLTP, PRRX1, POLD1,
PON1, POU5F1, MAPK10, PRL, TMPRSS15, PSD, PSEN2, PSG5, PTH, PTPN4, PTPN11, PTPRF, RAB4A, RBP4, RCN1, RELA, RHD, BRD2, RPE65, RPS19, SFPQ, SRSF6, SH3BGRL, SHBG, SHMT1,
SHMT2, SIM1, SLC5A3, SLC6A4, SNAP25, FSCN1, SNRNP70, SSTR4, STAT1, STAT3, STATH, HSPA13, CDKL5, SYT1, TBX1, TRBV20OR9-2, TFAM, TFCP2, TFF1, TG, TGM2, THBS1, TIAM1, TIMP3, TLR2,
TLR4, TNNT2, TPTE, HSP90B1, TRH, TRPM2, TSC2, TXN, TYRP1, UBE3A, UTRN, UVRAG, VIP, VIPR1, BEST1, VPREB1, AVSD1, WT1, XIST, PAX8, USP7, NRIP1, GATD3, USP9X, TRRAP,
PICALM, DENR, PDXK, AKR7A2, TP63, VAMP8, MCM3AP, EIF2B4, EIF2B2, EIF2S2, BCL10, HAP1, UBA3, LPAR2, COX5A, RECQL4, NTN1, ABCG2, EIF2AK3, FXR2, GDF15, APOBEC3B, SCRN1, MAGI2, DNM1L,
ACTR2, DCAF7, EFS, TUBB3, PEMT, OLFM1, MCRS1, MAD2L2, SLC9A6, CIB1, GNLY, AHSA1, SPAG5, MYL12A, KHDRBS1, CXCR6, CHL1, NES, ARPP19, PPARGC1A, PRDX3, PRSS21, CKAP4, IMMT, SDS,
STMN2, MMRN1, MCF2L, ICOSLG, SYNM, ANGPTL2, HEY2, TMEM131, MORC3, FAM215A, DAPK2, NUP62, POC1A, CHD5, APPL1, PLA2G2D, B3GAT1, GPR162, APEX2, HPGDS, SGSM3, REM1, CNOT7, GMPPA, ZBTB21,
IL22, GMNN, APH1A, DCTN4, HSPA14, NT5C3A, PRRX2, TDP2, CHMP3, RIPPLY3, RBM11, SETD4, RIPK4, C21orf91, RBFOX1, PGPEP1, STX17, PACC1, STRBP, ENOSF1, KIF21A, SEPTIN11, PARD3, NPDC1, SLC12A9,
ACKR3, PLSCR4, ACTR3B, AICDA, LRRC47, NUFIP2, RNF213, LSM2, PRM3, SAMSN1, NOD2, CPEB1, GORASP1, WNK1, DERL1, TET1, LPAL2, MED25, ARHGAP24, FGFBP2, COL25A1, GLIS2, SLC35D4, BAGE2, ERVH48-1,
AP5B1, UBXN11, MYL12B, PRRT2, TAF8, AHSA2P, LYPD4, TMPRSS6, ARX, DHFR2, HEPACAM, DSCR9, SLC13A5, TAS2R62P, NANOS3, MIA3, MIR125B2, MIR145, MIR146A, MIR17, MIR183, MIR191, MIR199B, MIR30C1, MIR30C2,
PSG8, PLF, MIR486-1, POU5F1P3, TMEM72, POU5F1P4, PSG10P, MIR590, CCR2, SOD2-OT1, ZNF587B, FAS-AS1, MIR3197, MTRNR2L12, DSCAM-AS1, RNF103-CHMP3, GATD3B, LINC02605, H3P10

Disease: Complete Trisomy 21 Syndrome
UMLS: C4521042
